GOBP_EMBRYONIC_RETINA_MORPHOGENESIS_IN_CAMERA_TYPE_EYE
Mus musculus, MSigDB 2026.2.Mm, GO biological process

embryonic retina morphogenesis in camera-type eye

Exact source: GO:0060059

Members (8):
Cdon, Hipk1, Hipk2, Lhx1, Lrp6, Prox1, Prox2, Rbp4
